Organism: Homo sapiens
Source: miEAA, miRPathDB GO Biological process mature

microRNAs (12):
hsa-miR-126-3p hsa-miR-143-3p hsa-miR-155-5p hsa-miR-15b-5p hsa-miR-181a-5p hsa-miR-193b-3p hsa-miR-199a-5p hsa-miR-200a-3p hsa-miR-221-3p hsa-miR-27a-3p hsa-miR-378a-3p hsa-miR-668-3p

microRNA set: regulation of protein import into nucleus
